Organism: Sus scrofa
Source: Gene Ontology annotations
Aspect: molecular function
Evidence codes: IBA biological aspect of ancestor; IEA electronic annotation

Genes annotated directly (5):
- DENR (density regulated re-initiation and release factor): enables, IBA
- EIF1 (eukaryotic translation initiation factor 1): enables, IBA; IEA
- ERAL1 (Era like 12S mitochondrial rRNA chaperone 1): enables, IBA; IEA
- ABCE1 (ATP binding cassette subfamily E member 1): enables, IBA
- EIF1B (eukaryotic translation initiation factor 1B): enables, IBA

Genes annotated directly: enables, IEA (7):
- PTCD3 (pentatricopeptide repeat domain 3)
- DDX3X (DEAD-box helicase 3 X-linked)
- USP16 (ubiquitin specific peptidase 16)
- MTIF3 (mitochondrial translational initiation factor 3)
- UNG (uracil DNA glycosylase)
- NME1 (NME/NM23 nucleoside diphosphate kinase 1)
- NPM1 (nucleophosmin 1)

GO term: ribosomal small subunit binding
Binding to a small ribosomal subunit.
Identifier: GO:0043024
Parent terms: is a ribosome binding
